Organism: Rattus norvegicus
Source: miRecords validated targets

Validated targets (1):
- TRŒ≤1: PMID 21149577

microRNA: mmu-miR-27a
